Organism: Homo sapiens
Source: Orphanet rare diseases and associated genes

Associated genes (1):
- PRNP (prion protein (Kanno blood group)): major susceptibility factor, PMID:11120925

Disease: Kuru
A rare acquired human prion disease characterized by rapidly progressive, fatal neurodegeneration, caused by the consumption of prion-containing tissue in endocannibalistic funeral rituals in Papua New Guinea until the late 1950s. After a decades-long asymptomatic period and a non-specific prodromal phase with headaches and arthralgia, the most prominent neurological feature is ataxia, in addition to other symptoms involving the cerebellum, brain stem, mid-brain, hypothalamus, and cerebral cortex, and emotional changes including inappropriate euphoria and compulsive laughter, or depression and apprehension. There have been no further description in the literature since 2004.
Identifier: ORPHA:454745
Parent terms: is a Miscellaneous movement disorder due to neurodegenerative disease; is a Acquired human prion disease
